platelet-derived growth factor receptor signaling pathway
Homo sapiens, Gene Ontology annotations

The series of molecular signals initiated by a ligand binding to a platelet-derived growth factor receptor on the surface of a target cell, and ending with the regulation of a downstream cellular process, e.g. transcription.

Identifier: GO:0048008
Synonyms: PDGF receptor signaling pathway; PDGF receptor signalling pathway; PDGFR signaling pathway
Parent terms: is a cell surface receptor protein tyrosine kinase signaling pathway
Child terms with annotated genes: platelet-derived growth factor receptor-alpha signaling pathway (2); platelet-derived growth factor receptor-beta signaling pathway (8); VEGF-activated platelet-derived growth factor receptor signaling pathway (3)
Aspect: biological process
Evidence codes: IBA biological aspect of ancestor; IDA direct assay; IEA electronic annotation; IMP mutant phenotype; ISS sequence or structural similarity; NAS non-traceable author statement; TAS traceable author statement

Genes annotated directly (19):
- BCAR1 (BCAR1 scaffold protein, Cas family member): involved in, ISS
- FER (FER tyrosine kinase): involved in, TAS PMID:11994747; ISS; IEA
- IQGAP1 (IQ motif containing GTPase activating protein 1): involved in, IEA
- JAK2 (Janus kinase 2): involved in, IEA
- MIR221 (microRNA 221): involved in, IMP (occurs in smooth muscle cell of the pulmonary artery) PMID:19088079
- MIR638 (microRNA 638): involved in, IDA (occurs in aortic smooth muscle cell) PMID:23554459
- NR4A3 (nuclear receptor subfamily 4 group A member 3): involved in, IDA (occurs in aortic smooth muscle cell) PMID:23554459
- NRP1 (neuropilin 1): involved in, IMP PMID:21245381
- PDGFA (platelet derived growth factor subunit A): involved in, IDA PMID:2439522; IDA PMID:2536956; IDA PMID:2836953; NAS PMID:7679113; 1 more
- PDGFB (platelet derived growth factor subunit B): involved in, IDA PMID:16477012; IDA PMID:16530387; IDA (occurs in smooth muscle cell of the pulmonary artery) PMID:19088079; IDA PMID:21245381; 7 more
- PDGFC (platelet derived growth factor C): involved in, IDA PMID:10806482; IBA
- PDGFD (platelet derived growth factor D): involved in, IBA
- PDGFRA (platelet derived growth factor receptor alpha): involved in, IDA PMID:10806482; IDA PMID:2536956; IEA
- PDGFRB (platelet derived growth factor receptor beta): involved in, IDA PMID:1314164; IDA PMID:16477012; IDA PMID:2536956; IEA
- PDGFRL (platelet derived growth factor receptor like): involved in, IEA
- PIK3C2A (phosphatidylinositol-4-phosphate 3-kinase catalytic subunit type 2 alpha): involved in, TAS PMID:17371240
- PLAT (plasminogen activator, tissue type): involved in, IBA
- PTPRJ (protein tyrosine phosphatase receptor type J): involved in, IMP PMID:21091576
- RGS14 (regulator of G protein signaling 14): involved in, ISS; IEA

Complexes and other annotated entities (2):
- Platelet-derived growth factor AB complex: involved in, NAS PMID:7679113
- Platelet-derived growth factor BB complex: involved in, NAS PMID:7679113

Further genes annotated to more specific terms (5):
- ABL1 (ABL proto-oncogene 1, non-receptor tyrosine kinase)
- CLASP2 (cytoplasmic linker associated protein 2)
- LOX (lysyl oxidase)
- PTPN1 (protein tyrosine phosphatase non-receptor type 1)
- VEGFA (vascular endothelial growth factor A)
